Gene set: SK-N-DZ
Species: Homo sapiens
Database: Enrichr library DepMap CRISPR GeneDependency CellLines 2023
Set type: genes whose CRISPR knockout reduces the fitness of a cancer cell line
Resource: https://depmap.org/

Genes (367):
PNKP, SMARCA4, CYP2A13, NISCH, ZFAND5, STAG2, ZMIZ1, MSI1, PLEKHM1, HAPLN2, GTF3C6, RPIA, IRS2, SEPTIN9, VEZT, FBLIM1, HUS1, GGT1, ATP13A1, FURIN, DPH2, SEPHS2, RTRAF, BRI3, ZMYND8,
HNRNPA1, FERMT3, RPL35A, UQCC1, ORC3, LRP8, MED23, OST4, EEF1A1, FAM222B, LGALS7B, KRTAP21-1, CSH2, ISL1, KRT8, PRH2, HEATR3, RRN3, DPY30, SLC25A41, LCE2C, MLX, C10orf95, CXCL2, CCDC43,
SCYL1, WDR70, DNLZ, LRRC37B, TUBG2, AKR1B15, BRD1, PYM1, RANBP1, INTS15, RPL7L1, FDFT1, C9orf78, TYRO3, UBE2H, WDR36, TADA2A, HSD17B12, TRMT61A, MIIP, COX5B, STN1, DNAAF5, SETDB1, MBTPS2,
YWHAZ, DNAJB6, IMPDH2, WDR73, CA5A, CAD, RPL6, PMVK, C1orf122, PDCD6IP, LGALS9B, MAP4K2, STT3A, CCDC87, INTS14, TEN1, SUMO2, BRD7, GPATCH1, ATP5MG, FPGS, PHF23, PHOX2B, PRAMEF18, RMI2,
MBTD1, RPS2, C19orf25, CNPY2, SAMD4B, PHOX2A, CEP55, MYBL2, BRAT1, MRPL28, SLC2A1, NKAIN3, KBTBD2, TUBE1, RPL21, ENSA, PPM1N, KRTAP5-1, PTP4A1, IGF2BP1, ASCL1, MED19, NFKBIE, LTBP3, C17orf58,
ENPP7, GATA3, USE1, GOLGA8R, LDB1, CDS2, BBLN, HIGD2A, IFITM2, STEEP1, SUZ12, MIX23, AMY2A, NCKAP1, MANF, MXRA7, ZNF236, FAM50A, MAFG, ATP2C1, KRTAP4-9, SLX9, CD177, TRNAU1AP, RBM33,
WRAP73, MED24, RPP25L, GCSH, DROSHA, SSBP3, RILPL2, NFE2L3, RBSN, KATNB1, ANAPC13, EEFSEC, NABP2, TACC3, PHF12, TMEM167A, SMG1, CTC1, SOS1, RPL23A, FOXM1, P3H3, TSPYL5, GUCA2A, SNRPD3,
DHODH, NR2C2AP, HMX3, NDE1, HSPA14, EXOC8, MAEA, SDHAF2, TGIF2, CEPT1, STAMBP, PC, THOC6, NME2, NIPBL, SDHB, AQP7, COQ2, EMSY, UQCC3, NUTM2A, FBXO42, MICOS10, LSM12, EXOC7,
RNF168, COX11, CNOT9, RFK, DOLK, FAAP24, ARID2, MKRN1, CXXC1, ARMC6, RANBP9, ZC3H10, INTS4, NDUFA13, CXADR, VPS52, ARF1, MED25, DAZAP1, MAP1LC3B, DRG1, VPS16, MED15, LRRC37A3, BCS1L,
DPY19L2, CRAMP1, CCDC6, NPM1, SRD5A3, DNAJC19, PCM1, AIFM1, CLEC18B, KRTAP17-1, HSP90AB1, TEDC2, TBC1D31, DPH1, POT1, SPMIP6, UMPS, METTL1, SLC25A10, AVPR1A, RPL36A, CENPP, GRAP, SPICE1, RPS10,
LAGE3, DEFB129, CIAO2A, IER3IP1, PIK3CA, CEP43, MYCN, AKR7A3, SMIM3, TEDC1, CCDC12, PTBP1, MED10, ADAT3, SEPSECS, RSPH9, UQCR11, KRTAP5-3, TKT, CBLL1, MRPL12, MYO1H, POLR1G, CEP135, DPH6,
TTC14, NAA35, EP300, DDX1, GGN, MCMBP, CRYGD, AGPAT1, GPR137, ZNF217, SINHCAF, VPS4A, IGF1R, PARS2, KIF14, AIFM2, ASF1A, CYC1, HSF1, TPRKB, WDR26, RASA4, RTTN, FKBP1A, RPRD1B,
LRRC37A2, CUL2, TWF1, COASY, OR1E2, NXT1, CENPX, SDHA, PIM1, HCN2, OR4C46, SPRR1B, LCE1F, EMC1, SNRNP48, KIAA1143, SLC29A2, LIAS, GET4, PSTK, ATP23, SAP130, POLR2M, DICER1, ATXN10,
BCL9, GJA3, TIMM50, FCGR1A, RIPK3, RCOR2, PLAGL2, VPS54, RFC1, SCNM1, SOX11, CIT, TBC1D10C, CDC42SE1, BET1, MZT2A, CDK6, YTHDF2, HNRNPA0, RILP, CXCL1, ELOF1, RPL15, JMJD6, COXFA4,
DDI2, RPL13A, NDUFB1, PGM3, RBM4B, CNN2, RPSA, CWF19L1, RHBDF1, TM7SF2, RBM10, PROCA1, LIN28B, MED7, ZNHIT1, CEP131, INTS10
